Organism: Homo sapiens
Source: DSigDB
Evidence: ChEMBL activity

Targets (6):
- ATAD5 (ATPase family AAA domain containing 5): Potency 18348.9 nM
- CYP2D6 (cytochrome P450 family 2 subfamily D member 6 (gene/pseudogene)): AC50 316.23 nM; Potency 316.2 nM
- CYP3A4 (cytochrome P450 family 3 subfamily A member 4): AC50 316.23 nM; Potency 316.2 nM
- MAPK1 (mitogen-activated protein kinase 1): Potency 19952.6 nM
- MTOR (mechanistic target of rapamycin kinase): Potency 10399.2 nM
- THPO (thrombopoietin): Potency 12589.3 nM

Compound: Mibefradil
